# ZNF99 (zinc finger protein 99)

Organism: Homo sapiens
Source: ChEA3 tissue library, fibroblast
Content: genes co-expressed with the factor in samples of this tissue

Co-expressed genes (300):
OR7D2, TAT, SIGLEC10, FER1L5, ACACB, RNFT2, MAP3K15, TRIM73, PLEKHD1, PRORSD1P, UNC13C, GIMAP1, CTB-134H23.3, CFAP221, CYP4F3, IMPG2, RP11-507M3.1, HRG, SLC6A11, RP11-111M22.2, SLC13A5, CCDC27, ZNF519, RP5-827C21.1, MPV17L,
DNAAF1, P2RY13, EEF1DP6, HCN1, AC025335.1, RDH13, FN3K, ZNF257, TMEM191C, ZNF431, ZNF506, HTN3, KB-226F1.4, GP2, RP11-214K3.25, SLC35E2A, DCDC1, DIPK2B, NCCRP1, SLC52A1, PPP1R27, CYP1A2, CHST12, RP11-270M14.1, SPIRE2,
ZNF200, ATP1A4, MOGAT3, HSH2D, RPL12P4, SPN, GSDMA, LY9, ASPA, C6orf141, CCDC30, TP53TG3E, MIMS1, FCAR, ZNF90P1, FSCN1P1, PAAF1, GHR, RP11-526A4.1, RP11-307A17.2, HCAR1, LINC02210, NLRP12, GSG1, IKZF3,
CATSPERG, IDO2, ZNF492, CDC20B, CNR2, CA5A, CCNB3P1, ZNF891, CLEC7A, RP5-859M6.1, NFAM1, ZNF716, ZNF713, RCSD1, RNF125, XKR4, DYNAP, SLC29A4, ZNF714, SPATA6L, RBM20, FTLP3, LILRA2, HYKK, PLD6,
RP11-703I16.3, DRAXIN, SYTL1, ZBTB8B, NWD1, PTK6, ZBTB8A, IAPP, LRRC57, IL12RB2, C9orf85, ZNF674, C2orf81, PRRG4, RP11-111F16.2, TLCD3B, IGSF6, ZNF556, CHN2, PIGR, ACBD7, HTN1, COX18, FAM227A, CCR4,
KIR3DX1, CTD-2521M24.4, ZNF570, BCL2L14, ZNF850, PRSS27, CEACAM22P, AL354828.1, CTD-2574D22.6, AC110926.4, KIF6, NIBAN3, OPRD1, TMPRSS11BNL, TERB1, TCF23, DRC9, GEMIN6, CATSPERB, ZNF383, CYP4F8, IL2RA, GGT6, CACNG8, CROCCP3,
ZNF283, CTCFL, ZNF793, ZNF844, RP11-392E22.9, SH2D3A, UNGP1, PDE4C, SLC19A3, MOCS3, RPS6KA5, OR7E94P, AMD1P4, CACNA1D, CA6, CFAP107, YWHAQP5, KCNG4, HIF3A, SERPINA10, DHODH, CYTH4, ZNRF2P2, SEC14L6, SVOP,
NOS1, STMND1, EFCAB11, PDE6A, RUNDC3A, RP11-339B9.1, DNAH3, SYT5, ZNG1C, HMGB1P39, KCNJ5, ZNF321P, GTF2IP7, CD84, BRI3BP, RNF157, GPALPP1, RNASE10, SLC15A1, IYD, ZNF554, ZNF169, KIAA2012, COX6B2, ABHD1,
ZFP30, KCNB1, HAMP, SLC25A45, ONECUT3, ANKLE1, PSPN, ZNF843, MS4A10, SIGLEC8, ZNF8, ABHD18, OLAH, LRG1, RP11-74M13.4, DDX25, CCDC198, CR1, ADGRF1, SLC3A1, GALR1, HPSE, ZNF347, RP11-791G16.2, HOGA1,
FBXL20, CEP41, AGBL4, SLC36A2, METTL2B, CFAP97D1, RP5-1000K24.2, ESCO2, MAST1, AC016712.1, HYCC2, DRC3, ATP6V0D2, RPL21P135, CCDC158, VWA5B1, TRAPPC2, FRMPD1, SLITRK5, SOX7, SHE, C8orf44, ZIM3, RASGRP3, ZNF527,
PTGES3L, CDH12, MEFV, GMFG, ZNF273, ZYG11A, MDM4, RP1-34L19.1, MCF2L, FRS3, MYL10, LRRC25, VSIG1, LILRB1, RP11-680G24.4, OTUD6A, PLA2G4D, XKR5, BNIP3P28, RPL29P25, LLNLF-187D8.1, RP11-566K19.12, ZC3H12D, SPIB, CCDC122,
OCLN, ZNF566, TRPM8, ZIK1P1, ATP6V0A2, ZNF670-ZNF695, KCNA7, MAP4K1, TIPE1, KCTD19, CPAMD8, CHST6, ZNG1E, HSP90AB7P, SLFN12L, TNFRSF9, AARD, TSLIG1, USHBP1, H2BC26, ATF7IP2, PLIN5, SACK1F, CLNK, NLRP8
